intermediate part of r4B
Mus musculus, Enrichr library Allen Brain Atlas

Set type: genes expressed above or below the brain average in a brain structure
Resource: http://www.brain-map.org/

Up-regulated or higher (301):
Qprt Sgpp2 Mrpl22 Ndufaf2 Mthfsd Plekhg3 Mkrn2 Usp50 Crygs Usp39 Rhoj Tmcc2 Hpf1 Myh7 Ghrh Thrsp Pirb Tmtc3 Dock5 Stk11ip Dnajc1 Hoxb13 Cdh23 C9orf72 Tas1r1
Myo1a Slc9a8 Atpsckmt Pias4 Ldlrap1 Dnajc3 Acrbp Steap3 Exosc4 Abca7 Krt16 Snrnp48 Paqr8 Prss42 Sebox Styxl2 Glcci1 Elmo1 Slc35h1 Mfsd6l Nbeal2 Insl6 Dennd2c Slc16a12 Fsip2
Gsdme Klf1 Tll1 Minar1 Paqr5 Tmem38b Raver1 Tonsl Pld1 Rida Uap1 Pars2 Sytl4 C14ORF80 Spp1 Fstl1 Dnajc9 Kcna3 Klhl24 Kdm2b Edn3 C14ORF119 Ccs Tmem62 Cdcp2
Crebzf Pgr Spmap2 Lrrc69 Acadm Cygb Tnfsf14 Insl5 Oasl2 Napsa Col27a1 Fbxo17 Dcp1b Ercc5 KIAA1324L Stk31 Ift122 ZNF169 E4f1 Prodh2 Syce2 Bak1 Usp8 Rraga Or51i1
Slc35a3 Rhag Bcl6b Tbx15 C16ORF86 Kat5 KIAA1614 Traf7 Cd48 Rap2c Ifng Pomc Rab30 Casp2 Itpripl1 Snx8 Acrv1 Nox3 Pdcd2 Yes1 Dip2c Cgnl1 Nsun4 Fndc8 Bcl2
Slc36a4 Csta1 Trim8 Chrna1 Med31 Ttbk1 Dguok Kcnq4 Itgb5 Glrx5 Ttf2 Agrn Cdca7 Krt73 Lrfn3 Mrpl9 Phospho2 Pgghg Hrh1 Mtor Or56a3 S100a16 Neu2 Sdr39u1 Stat2
Prpf4 C10ORF88 Brca2 Pex14 Erc1 Anln Slc27a3 Armcx6 Rtn2 Plxna3 Irx2 Upf2 Dck Mrgprf Rel Ccdc51 Iars2 Foxj3 Lrrc27 Ddt Fez2 Tcirg1 Lif Blmh Megf11
Syt15 Pabpc5 Adamdec1 Vars1 Prss22 Tff3 Arg1 Zfp3 Rbl1 Asb9 Rd3 Nit2 Cpap Adamts2 Bpifb1 Liph Grm8 Osbpl6 Trim36 C1ORF233 Eif5a2 Samd11 Rorc Casp14 C4ORF19
Tsfm Fancm Carhsp1 Rnf128 Nodal Cdh7 Zfp36 Slc45a3 Gstm1 Skp2 Mnat1 Dtd1 Tmigd1 Taok2 Ufc1 Sipa1l2 Mospd3 Snrpd3 Srprb Tyw3 REG1A Eml2 Zcchc17 Tgfb1i1 Ndufab1
Ccdc8 Coq7 Ttc9c Zdhhc19 Zfyve9 C1ql4 Hgsnat Kif12 Il22ra1 Aldh1a3 Ube2v2 Itpkc Ggct Siah3 Slc38a4 Zfp296 Abra Nat1 TAS2R60 Aldoc Mrap2 Slc4a9 Hmg20b Ublcp1 Clrn3
Rgs6 Vasp Fst Grk4 ZNF275 Atp8b1 Ankrd28 Pgm3 Sema3b Agpat3 Emilin2 Gsdmd Ftmt Ppih Pglyrp2 Zfand2a Fkbp11 Or4b1 Ptk6 Impg1 Nudt21 Vps11 Gjb1 Glp1r Dbx1
Ampd2 Zyx Tbxas1 Tmprss12 Gpha2 Ptcd2 Chaf1a Abcc2 Szt2 Hck Kash5 Plac8 Letmd1 Esrrg Lrit2 Steap4 Adamtsl5 Nkrf Pask Rinl Plg LOC730159 Fanca Mto1 Trim7
Esyt1

Down-regulated or lower (300):
Tmem167, Commd7, Hpcal4, Syt16, Lrg1, Gpm6a, Apold1, Arl4a, Cldn19, St8sia6, Hs1bp3, Cyria, Trim45, Mpl, Gnb4, Fmn1, Tmem91, Vash1, Kif11, Lpcat3, Etv4, C8ORF76, Prnd, Cxadr, Lrrc8b,
Zdhhc2, Itm2c, Tac1, Ndufb11, Npy1r, Grtp1, Krt4, Pou4f2, Zmat1, Rcn1, Kcnip2, Celf3, S100a13, Muc15, Zfp14, Stx3, Pcdhga10, Mmp28, Krt79, Pfkfb4, Aqp3, Vwa3b, Efna2, Dlk2, Ppp1r27,
Wnk4, Opn4, Cdc40, Satl1, KIF4A, Scn3a, Ajap1, Actrt2, Rfx6, Zbtb44, FLJ22184, Stac, Asb4, Slc68a1, Ticam2, Pknox2, Noc4l, Gng2, Slc37a1, Camk1, Aqp2, Pcdhga4, Maoa, Pcdha11, Gnai2,
Fgf17, Atp7a, Nckap5, Pcdhgc4, Cacna1g, ZNF189, Shisa7, Pou5f2, Nrap, Slc12a1, C2ORF49, Sgms2, Klf15, Astn1, Dbx2, AKR1C4, Nek11, Pdlim5, Dsc3, Serpinb9, Sash1, Nat14, Sra1, Tram1l1, Id4,
H2az2, Fkbp5, Spam1, Tinagl1, Astn2, ZNF43, Drc5, Taar9, Tnrc18, Tbccd1, Ubtd1, Rims3, Pla2g4f, Mid1ip1, Saxo2, Sh2d1a, Tnik, Spats2l, Dscaml1, Pcdhga8, Zic4, Ptpro, Fxyd3, C2ORF50, Inhbe,
Slc22a14, Ripor2, ZNF91, Nwd1, CYP21A2, Tram1, Slc17a9, Gpr26, Adra2b, Gdpd2, Hoxc12, Guf1, Kcnf1, Ap4e1, Or8i2, Esm1, Ttpal, Crhr2, Fiz1, Pou2f2, Cxcr3, Lmtk3, E2f2, As3mt, Alox12b,
Ankdd1b, Aph1b, Hc, Gldc, Frmd6, Ccn1, Nol4, Ldha, Baz1a, Tas2r131, Epha2, E2f5, Met, Itgb6, C10ORF54, Tcea1, Cnfn, Ramp1, Amhr2, Gsc, Icam5, Pcdhga11, Fzd3, Tigd5, Abhd15,
Uaca, Sh2d6, Irf4, Tmem100, Camk2a, Unc5d, Chrng, Mmd, Npas2, Cpsf4, Metap2, Pcdhgb6, Ankrd45, Elmo2, Tdg, Abcb7, Snai2, Foxh1, Cacna1s, Rorb, Mgat4c, Ucp1, Kcnk5, Slc17a3, Smarca1,
Nr3c1, ZNF7, C7ORF31, Herc6, Scube2, Itgal, Stk32b, Galr3, Gkn2, Plxnc1, Lrrc23, Cxcr1, Palld, Or4d6, Oas2, Nmu, Tmem202, Cnot8, Cbfb, Clk4, Synpr, Prkcq, Rasl11a, Ncf2, Sfxn1,
Arhgap1, Cenpk, Osgep, Ifitm3, Nmur2, Slc46a2, Sec61a1, Ttc16, Thbs2, Rrm2, Gal3st3, C15ORF43, Cpne2, Doc2b, Rnf169, Slc36a2, Adam12, B4galt4, Marveld1, Pdzrn4, Zpbp, Cnn2, Kmo, Rc3h1, Hes5,
Mei1, Kcnk18, St14, Fstl4, Lrrc38, Kcne5, Ms4a2, Or51b6, Zbtb37, Osr2, Gbx1, Zbtb11, Hps1, Egfl6, Abcc4, Rs1, Stk32c, Runx3, Loxl4, Fkbp10, Mtnr1b, Pcdhgb2, Csf1r, Nr2f2, Tbxa2r,
Pcsk1, Gpr146, Pth1r, Trps1, Spag8, Sh3bp2, Igsf9, Pole, Rpl21, Etv2, Ctxn1, Cdk5r1, Pcdhgb5, Wnt3a, Or1q1, Gdf6, Usp46, Echdc2, Ppm1m, Bmp2k, Foxg1, Il18, Zfp488, Cpne7, Kctd16
